Choriocarcinoma
Homo sapiens, miEAA, miRWalk Diseases mature

microRNAs (33):
hsa-miR-106a-5p, hsa-miR-106b-5p, hsa-miR-125a-5p, hsa-miR-132-3p, hsa-miR-145-5p, hsa-miR-17-5p, hsa-miR-182-5p, hsa-miR-199b-5p, hsa-miR-208a-3p, hsa-miR-208b-3p, hsa-miR-20a-5p, hsa-miR-20b-5p, hsa-miR-28-5p, hsa-miR-298, hsa-miR-299-5p, hsa-miR-345-5p, hsa-miR-34a-5p, hsa-miR-363-3p, hsa-miR-372-3p, hsa-miR-423-3p, hsa-miR-515-3p, hsa-miR-519b-3p, hsa-miR-519d-3p, hsa-miR-519e-3p, hsa-miR-520a-3p,
hsa-miR-520b-3p, hsa-miR-520h, hsa-miR-572, hsa-miR-639, hsa-miR-654-3p, hsa-miR-657, hsa-miR-93-5p, hsa-miR-942-5p
